Organism: Rattus norvegicus
Source: Alliance of Genome Resources disease annotations
Evidence codes: IEA electronic annotation

Associated genes (1):
- Smarcb1 (SWI/SNF related BAF chromatin remodeling complex subunit B1): implicated via orthology, IEA based on SMARCB1 (Hsa)

Disease: schwannomatosis 1
A schwannomatosis that has material basis in germline heterozygous mutation in the SMARCB1 gene on chromosome 22q11.23.
Identifier: DOID:0070480
Synonyms: SMARCB1-related schwannomatosis; SWN1; SWNTS1
Parent terms: is a schwannomatosis
